Sphyrapicus varius: curated Gene Ontology annotations
Source: UniProt-GOA
Evidence codes: ISS sequence or structural similarity

mitochondrial inner membrane (cellular component, GO:0005743)
- MT-CYB (Cytochrome b): located in, ISS
